Phenotype: normal growth on cyclosporin A
Species: Schizosaccharomyces pombe
Database: PomBase single-locus phenotype annotations
Description: A phenotype in which vegetative cell population growth is normal (i.e. indistinguishable from wild type) in a medium containing cyclosporin A.
Identifier: FYPO:0004078
Synonyms: normal cell population growth in presence of cyclosporin A; normal cell population growth on cyclosporin A; normal vegetative cell population growth on cyclosporin A
Parent terms: is a normal vegetative cell population growth

Genes whose perturbation gives this phenotype (2):
- ppb1 (calcium-dependent serine/threonine protein phosphatase calcineurin catalytic subunit Ppb1): ppb1::ura4+ (disruption, Null, cell growth assay) PMID:7983142
- pkd2 (plasma membrane TRP-like calcium ion channel Pkd2): pkd2+ (wild_type, Knockdown, cell growth assay) PMID:15537393
